Transcription factor: ZNF544 (zinc finger protein 544)
Species: Homo sapiens
Database: ChEA3 tissue library, cervix
Content: genes co-expressed with the factor in samples of this tissue

Co-expressed genes (300):
ZNF445, ZNF814, ACOT11, ZNF791, AKR1B15, CLN5, APOL4, SPRYD4, RP11-646I6.3, PHYKPL, RPL7L1P3, ERVFRD-1, EFHC1, RBM28, SORBS2, TIGD1, C12orf76, RIMS1, ERVW-1, COG8, ZC3H11D, ZNF789, CYB5R5, PPARGC1B, RP5-1065J22.4,
ZNF655, ANKLE1, PHKG1, CEP68, ZNF562, POLR2J3, ZNF7, RP11-484L7.2, ZNF431, SLC27A1, METTL22, IGFL4, HSPA8P3, MKRN2OS, TRIM52, B4GALNT2, FARP1, GADL1, ZNF252P, TMEM192, PDE10A, KCNB1, MAPKAPK5, RRP8, MAP3K12,
SALL4, ZNF37A, SLC16A4, PSMG4, ZNF774, ZNF460, NRDE2, PFN1P2, TTC34, RABL2A, ZBTB35, ZNF37BP, CCDC122, ZNF587B, WASH5P, INPP5B, ARGFXP2, TANC2, MDM4, AACSP1, KIAA0825, TMC2, MTRFR, MED28, CTD-2311M21.2,
FAM149B1, TRAPPC3L, PUS7L, SHC4, STKLD1, FAM47E, CHTOP, STK33, PCF11, RP11-749H20.3, TRNT1, DDX11L1, AVL9, NEGR1, RGPD8, MYRF, MTO1, NXNL2, PLEKHH1, UBE2V2P4, LINC02693, ANKRD29, PLD4, ZNF714, ZNF549,
GPATCH2L, LTO1, CCT6A3P, CCDC169, MTRNR2L11, ZNF780A, TIMM23B, SRGAP2, DRC2, RP11-597M17.3, EFCAB3, VPS53, FNTA, ADAM32, CBX5, WHAMMP3, ABI2, UNC80, PSMD10P1, RGPD6, CFAP69, TUBB4BP2, MAB21L3, STAG3L3, SCAI,
FTH1P24, PRR3, NSUN4, INTU, RP11-644F5.10, EGFLAM, ZNF415P1, KRT18P62, RP11-109P14.8, OGG1, TCF7, TRPC7, SMAD2, ZSCAN25, AC024560.3, F2RL3, FGF13, GOSR2, KSR1, LENEP, RPP14, TRMT10B, RGR, RPL7AP6, MRNIP,
SMIM18, PSMD8P1, ADAT1, RP11-708L7.9, SFXN2, HEMK1, TOGARAM2, ACSM2A, RBM15, GSTZ1, ZPBP2, MCM9, POLR2J2, CECR7, LHFPL5, RP11-241M13.2, STAG3L2, RP11-106D4.3, TOR1AIP2, RBM12B, ASH1L, AGO3, CSPG4P12, FAXDC2, ALDH1L2,
ELMOD3, FAM86B3P, ZNF780B, RP11-317B17.4, MTHFD2L, ANKRD20A19P, SLC25A39P1, ZNF587P1, MED9, DCAF13P2, ZNF8-ERVK3-1, SLC6A20, NSD1, NFX1, ATP4B, ZKSCAN5, ZNF426, TUBG1P, TRMT44, SLC35E3, ITM2BP1, RPL31P52, AC010970.2, MED17, AC156455.2,
FCRL5, ACSBG2, RMND5B, NUDT13, CEACAM19, SMLR1, RP3-415N12.1, ALG11, RP11-216N14.5, RP1-224A6.8, IRGQ, PARP8, MCTP2, WTIP, CH17-472G23.2, CYP46A1, COA1, RPS16P5, OLA1P3, GK5, HSD17B2, BORCS8, SLC22A5, SOX10, AC009060.1,
PCCA, RP11-278C7.2, TEX9, S100G, AC010522.1, FAM228B, AC007559.1, AFG2A, ZBED6, RP11-536C10.3, TUBB8P1, USP49, CHP2, KLB, TECRL, SPECC1, RP11-9J18.1, GVQW1, HSPA4L, POFUT3, SECISBP2, GRPEL2, AC073333.1, ANKLE2, AAK1,
AACS, RP11-561N12.8, AMT, FAM86B1, URB1, C20orf144, ARHGAP11B, SPDYE2B, SZT2, RP11-397P13.6, RPL32P3, RP11-295B17.6, RP11-172F4.2, RP13-1056D16.2, RP11-447H19.4, CHMP1B2P, RP11-759F5.1, C22orf39, ARID2, PCID2, KATNAL2, RPL7P46, ZNF451, RP11-627K11.3, DIS3L2,
RP1-261D10.1, TMEM120B, ZNF852, APOBEC2, POMK, S100PBP, LRRC37A2, LINC00680, ZSCAN30, AC109486.1, DDHD1, DELEC1, SCUBE3, ZNF587, NUTM2G, CDH8, ARL17A, EPPIN, LRIG2, MORN1, C9orf50, RP11-793H13.12, OSBPL10, MTCYBP3, AL136097.1
